# GO0008211 glucocorticoid metabolic process

Organism: Mus musculus
Source: miEAA, miRWalk GO mature

microRNAs (14):
- mmu-miR-101a-3p
- mmu-mir-132
- mmu-miR-132-3p
- mmu-miR-136-5p
- mmu-miR-142a-3p
- mmu-miR-149-5p
- mmu-miR-223-3p
- mmu-miR-30e-5p
- mmu-miR-324-3p
- mmu-miR-362-5p
- mmu-miR-425-5p
- mmu-miR-433-3p
- mmu-miR-7b-5p
- mmu-miR-96-5p
